Organism: Homo sapiens
Source: Enrichr library Rummagene kinases
Set type: gene sets mined from supplementary tables of open-access papers
Resource: https://rummagene.com/

Genes (20):
- ABCB1 (ATP binding cassette subfamily B member 1)
- ACSL6 (acyl-CoA synthetase long chain family member 6)
- ANKS6 (ankyrin repeat and sterile alpha motif domain containing 6)
- BICC1 (BicC family RNA binding protein 1)
- CAP1 (cyclase associated actin cytoskeleton regulatory protein 1)
- FCER1G (Fc epsilon receptor Ig)
- LHFPL2 (LHFPL tetraspan subfamily member 2)
- LST1 (leukocyte specific transcript 1)
- MS4A6A (membrane spanning 4-domains A6A)
- MS4A6E (membrane spanning 4-domains A6E)
- NPC2 (NPC intracellular cholesterol transporter 2)
- ORAI2 (ORAI calcium release-activated calcium modulator 2)
- RAG2 (recombination activating 2)
- RGP1 (RGP1 partner of RAB6A GEF complex)
- RLN1 (relaxin 1)
- RLN2 (relaxin 2)
- RNF130 (ring finger protein 130)
- RTN1 (reticulon 1)
- SLC24A3 (solute carrier family 24 member 3)
- SOCS7 (suppressor of cytokine signaling 7)

Gene set: PMC5882539-NIHMS949238-supplement.pdf-16-EPHA1-AS1 EPHA1
Study: PMC5882539
